Chromosome 22
Homo sapiens, miEAA, miRBase Chromosomes mature

microRNAs (73):
- hsa-miR-3667-3p
- hsa-miR-378i
- hsa-miR-6817-5p
- hsa-miR-1249-3p
- hsa-miR-5739
- hsa-miR-3200-5p
- hsa-miR-1306-3p
- hsa-miR-6816-3p
- hsa-miR-3199
- hsa-miR-6069
- hsa-miR-650
- hsa-miR-1286
- hsa-miR-3667-5p
- hsa-miR-6820-3p
- hsa-miR-6821-3p
- hsa-miR-301b-5p
- hsa-miR-130b-3p
- hsa-let-7a-3p
- hsa-miR-7109-3p
- hsa-miR-185-3p
- hsa-miR-4766-5p
- hsa-miR-33a-3p
- hsa-miR-3619-5p
- hsa-miR-5571-5p
- hsa-miR-3928-5p
- hsa-miR-4764-3p
- hsa-let-7b-5p
- hsa-miR-6818-5p
- hsa-miR-3200-3p
- hsa-miR-6889-3p
- hsa-miR-3928-3p
- hsa-miR-4762-3p
- hsa-miR-6818-3p
- hsa-miR-4764-5p
- hsa-miR-3201
- hsa-miR-6817-3p
- hsa-miR-659-5p
- hsa-miR-301b-3p
- hsa-miR-6816-5p
- hsa-miR-1306-5p
- hsa-miR-185-5p
- hsa-miR-4534
- hsa-miR-4761-5p
- hsa-miR-1249-5p
- hsa-miR-3909
- hsa-let-7a-5p
- hsa-miR-3618
- hsa-miR-130b-5p
- hsa-miR-33a-5p
- hsa-miR-6819-3p
- hsa-miR-648
- hsa-miR-6820-5p
- hsa-miR-3619-3p
- hsa-miR-6819-5p
- hsa-miR-6889-5p
- hsa-miR-3198
- hsa-miR-12114
- hsa-miR-4766-3p
- hsa-miR-4762-5p
- hsa-miR-4763-5p
- hsa-miR-658
- hsa-miR-649
- hsa-miR-548j-5p
- hsa-miR-1281
- hsa-miR-5571-3p
- hsa-let-7b-3p
- hsa-miR-7109-5p
- hsa-miR-6821-5p
- hsa-miR-4761-3p
- hsa-miR-4535
- hsa-miR-659-3p
- hsa-miR-4763-3p
- hsa-miR-548j-3p
